Organism: Homo sapiens
Source: miEAA, miRPathDB GO Biological process mature

microRNAs (1):
hsa-miR-200c-3p

microRNA set: negative regulation of peptidyl-tyrosine phosphorylation
